Organism: Saccharomyces cerevisiae S288C
Source: Saccharomyces Genome Database phenotype annotations

Genes whose perturbation gives this phenotype (1):
- BUD4 (Bud4p): null, classical genetics, growth did not arrest completely: a subpopulation of cells was able to form small colonies PMID:25217460

Phenotype: resistance to chemicals: decreased (forchlorfenuron)
Parent terms: is a resistance to chemicals: decreased
